Organism: Rattus norvegicus
Source: Rat Genome Database disease ontology annotations
Evidence codes: ISO sequence orthology

Genes annotated directly (19):
- Pura (purine rich element binding protein A): ISO from ClinVar
- Mmachc (metabolism of cobalamin associated C): ISO from ClinVar PMID:11261516
- Kars1 (lysyl-tRNA synthetase 1): ISO from ClinVar
- Mmab (metabolism of cobalamin associated B): ISO from ClinVar PMID:12471062
- Acsf3 (acyl-CoA synthetase family member 3): ISO from ClinVar PMID:21785126; ISO from CTD PMID:21841779
- Mmaa (metabolism of cobalamin associated A): ISO from ClinVar PMID:25741868
- Tcn2 (transcobalamin 2): ISO from ClinVar PMID:20352340
- Hcfc1 (host cell factor C1): ISO from ClinVar PMID:1870093
- Fcsk (fucose kinase): ISO from ClinVar PMID:25741868
- Mmut (methylmalonyl-CoA mutase): ISO from ClinVar PMID:12402345; ISO from CTD PMID:16823967
- Septin11 (septin 11): ISO from CTD PMID:16823967
- Septin2 (septin 2): ISO from CTD PMID:16823967
- Etv6 (ETS variant transcription factor 6): ISO from ClinVar PMID:15806161
- Cavin1 (caveolae associated protein 1): ISO from CTD PMID:16823967
- Crabp2 (cellular retinoic acid binding protein 2): ISO from CTD PMID:16823967
- Sod2 (superoxide dismutase 2): ISO from CTD PMID:16823967
- Suclg2 (succinate-CoA ligase GDP-forming subunit beta): ISO from CTD PMID:16823967
- Gpd2 (glycerol-3-phosphate dehydrogenase 2): ISO from CTD PMID:16823967
- Cycs (cytochrome c, somatic): ISO from CTD PMID:16823967

Further genes annotated to more specific terms (11):
- Abcd4 (ATP binding cassette subfamily D member 4)
- Cd320 (CD320 molecule)
- Lmbrd1 (LMBR1 domain containing 1)
- Man2b1 (mannosidase, alpha, class 2B, member 1)
- Mmadhc (metabolism of cobalamin associated D)
- Mtr (5-methyltetrahydrofolate-homocysteine methyltransferase)
- Mvk (mevalonate kinase)
- Pex16 (peroxisomal biogenesis factor 16)
- Prdx1 (peroxiredoxin 1)
- Thap11 (THAP domain containing 11)
- Tsen54 (tRNA splicing endonuclease subunit 54)

Disease: methylmalonic acidemia
An organic acidemia that involves an accumulation of methylmalonic acid in the blood.
Identifier: DOID:14749
Synonyms: isolated methylmalonic acidemia; methylmalonic aciduria; methylmalonicaciduria due to methylmalonic CoA mutase deficiency
Parent terms: is a organic acidemia
Child terms with annotated genes: methylmalonic aciduria due to methylmalonyl-CoA mutase deficiency (3); methylmalonic acidemia due to transcobalamin receptor defect (1); methylmalonic acidemia cblA type (1); methylmalonic acidemia cblB type (2); Methylmalonic Aciduria and Homocystinuria (9); methylmalonic acidemia cblD type (1)
